Organism: Mus musculus
Source: TFLink, small- and large-scale evidence (part 1 of 3)

Targets (10330):
1110004F10Rik, 1500011B03Rik, 1600014C23Rik, 1700001O22Rik, 1700020L13Rik, 1700020N01Rik, 1700028K03Rik, 1700056E22Rik, 1700064H15Rik, 1700102P08Rik, 1700113H08Rik, 1810010H24Rik, 1810062G17Rik, 2010109A12Rik, 2010315B03Rik, 2210016L21Rik, 2310009B15Rik, 2310022A10Rik, 2310033P09Rik, 2310057M21Rik, 2310061I04Rik, 2410002F23Rik, 2510039O18Rik, 2700049A03Rik, 2810021J22Rik,
2810408A11Rik, 2900026A02Rik, 3110070M22Rik, 4833439L19Rik, 4930408O17Rik, 4930503L19Rik, 4930507D05Rik, 4930519P11Rik, 4930523C07Rik, 4930524J08Rik, 4930558K02Rik, 4931422A03Rik, 4933406P04Rik, 4933424G06Rik, 4933427D14Rik, 5730522E02Rik, 6430548M08Rik, 6430550D23Rik, 6820408C15Rik, 8030441M13Rik, 9130213A22Rik, 9430015G10Rik, 9430097D07Rik, 9530068E07Rik, A130057D12Rik,
A330017A19Rik, A430033K04Rik, A4galt, A530084C06Rik, A730061H03Rik, A730071L15Rik, A830005F24Rik, A930002H24Rik, A930004D18Rik, A930033H14Rik, AA474408, Aaas, Aacs, Aadat, Aagab, Aamdc, Aamp, Aar2, Aars1, Aars2, Aarsd1, Aasdh, Aasdhppt, Aatk, Abat,
Abca1, Abca14, Abca17, Abca2, Abca3, Abca5, Abca7, Abca8b, Abcb10, Abcb4, Abcb6, Abcb7, Abcb8, Abcb9, Abcc1, Abcc10, Abcc3, Abcc4, Abcc5, Abcc6, Abcc9, Abcd1, Abcd2, Abcd3, Abce1,
Abcf1, Abcf2, Abcf3, Abcg2, Abcg4, Abcg8, Abhd10, Abhd11, Abhd12, Abhd13, Abhd14a, Abhd14b, Abhd15, Abhd16a, Abhd17a, Abhd17b, Abhd17c, Abhd18, Abhd2, Abhd3, Abhd4, Abhd5, Abhd6, Abhd8, Abi2,
Abi3, Abitram, Abl1, Abl2, Ablim1, Ablim3, Abr, Abraxas1, Abraxas2, Abt1, Abtb1, Abtb2, Abtb3, Acaa1a, Acaa1b, Acaa2, Acaca, Acacb, Acad10, Acad11, Acad12, Acad8, Acad9, Acadm, Acads,
Acadsb, Acadvl, Acap2, Acap3, Acat1, Acat2, Acat3, Acbd3, Acbd4, Acbd5, Accs, Acd, Ace, Acer2, Acer3, Ache, Acin1, Acly, Acot1, Acot11, Acot12, Acot13, Acot4, Acot7, Acot8,
Acot9, Acox1, Acp1, Acp2, Acp5, Acp7, Acsf2, Acsf3, Acsl1, Acsl3, Acsl4, Acsl6, Acsm5, Acss1, Acss2, Actb, Actg1, Actl6a, Actl6b, Actn1, Actn2, Actn3, Actn4, Actr10, Actr1a,
Actr1b, Actr2, Actr3, Actr3b, Actr5, Actr8, Actrt3, Acvr1, Acvr1b, Acvr2a, Acvr2b, Acvrl1, Acy1, Acy3, Acyp1, Adad1, Adam10, Adam11, Adam12, Adam15, Adam17, Adam18, Adam19, Adam23, Adam32,
Adam33, Adam9, Adamts1, Adamts10, Adamts14, Adamts15, Adamts18, Adamts19, Adamts3, Adamts5, Adamts8, Adamts9, Adamtsl2, Adamtsl4, Adamtsl5, Adap2, Adar, Adarb1, Adat1, Adat3, Adck1, Adck2, Adck5, Adcy8, Adcy9,
Adcyap1r1, Add1, Add3, Adgra2, Adgra3, Adgrb1, Adgrb3, Adgre5, Adgrf3, Adgrg6, Adgrl1, Adgrl2, Adgrl3, Adgrl4, Adh5, Adhfe1, Adi1, Adk, Adm, Adnp, Adnp2, Ado, Adora1, Adora2a, Adora2b,
Adpgk, Adprh, Adprm, Adprs, Adra1b, Adra2b, Adrb1, Adrb2, Adrm1, Adsl, Adss1, Aen, Afap1, Afap1l1, Afap1l2, Afdn, Aff1, Aff4, Afg1l, Afg2a, Afg3l1, Afg3l2, Aftph, Aga, Agap3,
Agbl2, Agbl3, Agbl4, Agbl5, Agfg1, Agfg2, Aggf1, Agk, Agl, Ago1, Ago2, Ago3, Agpat1, Agpat2, Agpat3, Agps, Agrn, Agtpbp1, Agtrap, Agxt, Ahctf1, Ahcy, Ahcyl1, Ahcyl2, Ahdc1,
Ahnak, Ahsa1, Ahsa2, AI854703, Aida, Aifm1, Aifm2, Aifm3, Aig1, Aimp1, Aip, Aire, Airim, Ajap1, Ajuba, Ak2, Ak4, Ak6, Ak8, Ak9, Akain1, Akap1, Akap10, Akap11, Akap13,
Akap17b, Akap7, Akap8, Akap8l, Akap9, Akip1, Akirin1, Akirin2, Akr1a1, Akr1b1, Akr7a5, Akt1s1, Akt2, Akt3, Aktip, Alad, Alas1, Alcam, Aldh16a1, Aldh18a1, Aldh1a2, Aldh1b1, Aldh1l2, Aldh2, Aldh3a2,
Aldh4a1, Aldh5a1, Aldh6a1, Aldh7a1, Aldh9a1, Aldoa, Alg1, Alg10, Alg11, Alg12, Alg13, Alg14, Alg2, Alg3, Alg5, Alg6, Alg8, Alg9, Alk, Alkal1, Alkbh1, Alkbh2, Alkbh3, Alkbh4, Alkbh5,
Alkbh7, Alox12, Alox5, Alpl, Als2, Als2cl, Alyref, Alyref2, Amacr, Ambra1, Amd1, Amdhd1, Amdhd2, Amer2, Amfr, Amigo1, Amigo2, Amigo3, Ammecr1, Ammecr1l, Amn, Amn1, Amot, Amotl1, Amotl2,
Ampd2, Amph, Amz1, Amz2, Anapc1, Anapc10, Anapc11, Anapc13, Anapc16, Anapc2, Anapc4, Anapc5, Anapc7, Angel1, Angel2, Angptl2, Angptl8, Ank, Ank1, Ankdd1b, Ankef1, Ankfy1, Ankhd1, Ankib1, Ankle1,
Ankle2, Ankmy2, Ankra2, Ankrd10, Ankrd12, Ankrd13a, Ankrd13b, Ankrd13c, Ankrd13d, Ankrd16, Ankrd17, Ankrd24, Ankrd26, Ankrd28, Ankrd33b, Ankrd34a, Ankrd34b, Ankrd35, Ankrd37, Ankrd39, Ankrd40, Ankrd42, Ankrd44, Ankrd45, Ankrd46,
Ankrd50, Ankrd52, Ankrd54, Ankrd6, Ankrd60, Ankrd9, Anks1, Anks3, Anks6, Ankzf1, Anln, Ano1, Ano10, Ano6, Ano7, Ano8, Anp32a, Anp32b, Anp32e, Anpep, Antkmt, Antxr2, Anxa11, Anxa2, Anxa4,
Anxa5, Anxa6, Anxa7, Ap1ar, Ap1b1, Ap1g1, Ap1m1, Ap1m2, Ap1s1, Ap1s2, Ap1s3, Ap2a1, Ap2a2, Ap2b1, Ap2m1, Ap2s1, Ap3b1, Ap3d1, Ap3m1, Ap3m2, Ap3s1, Ap3s2, Ap4b1, Ap4e1, Ap4m1,
Ap5b1, Ap5m1, Ap5s1, Ap5z1, Apaf1, Apba1, Apbb1, Apbb1ip, Apbb2, Apbb3, Apc, Apc2, Apcdd1, Apeh, Apex1, Aph1b, Aph1c, Api5, Apip, Aplp2, Apmap, Apob, Apobec1, Apoh, Apoo,
App, Appbp2, Appl1, Appl2, Aprt, Aqp11, Aqp3, Aqp5, Aqr, Araf, Arap1, Arap2, Arb2a, Arc, Arcn1, Areg, Arel1, Arf1, Arf2, Arf3, Arf4, Arf6, Arfgap1, Arfgap2, Arfgap3,
Arfgef1, Arfgef2, Arfip1, Arfip2, Arfrp1, Arglu1, Arhgap1, Arhgap11a, Arhgap12, Arhgap17, Arhgap18, Arhgap20, Arhgap21, Arhgap22, Arhgap23, Arhgap24, Arhgap26, Arhgap27, Arhgap28, Arhgap29, Arhgap31, Arhgap33, Arhgap35, Arhgap39, Arhgap4,
Arhgap42, Arhgap44, Arhgap45, Arhgdia, Arhgef1, Arhgef11, Arhgef12, Arhgef15, Arhgef17, Arhgef18, Arhgef19, Arhgef2, Arhgef25, Arhgef26, Arhgef37, Arhgef39, Arhgef4, Arhgef40, Arhgef5, Arhgef7, Arid1a, Arid1b, Arid2, Arid3a, Arid3b,
Arid4a, Arid4b, Arid5a, Arih1, Arih2, Ark2c, Ark2n, Arl1, Arl10, Arl14ep, Arl15, Arl16, Arl2, Arl2bp, Arl3, Arl4a, Arl4c, Arl4d, Arl5a, Arl5b, Arl6, Arl6ip1, Arl6ip4, Arl6ip5, Arl6ip6,
Arl8a, Arl8b, Armc1, Armc10, Armc6, Armc7, Armc8, Armc9, Armcx4, Armh1, Armh3, Armh4, Arnt, Arnt2, Arpc1a, Arpc1b, Arpc2, Arpc3, Arpc4, Arpc5, Arpc5l, Arpp19, Arpp21, Arrb1, Arrb2,
Arrdc1, Arrdc3, Arrdc4, Arsa, Arsb, Arsg, Artn, Arv1, Arvcf, Asah1, Asap1, Asap2, Asap3, Asb1, Asb13, Asb15, Asb3, Asb6, Asb7, Asb8, Ascc1, Ascc2, Ascc3, Ascl1, Ascl2,
Ascl4, Asf1a, Asf1b, Ash1l, Ash2l, Asic1, Asl, Asmt, Asns, Asnsd1, Asph, Asphd1, Aspscr1, Asrgl1, Ass1, Aste1, Asxl1, Asxl2, Asxl3, Asz1, Atad1, Atad2b, Atad3a, Atad5, Atat1,
Ate1, Atf1, Atf2, Atf3, Atf5, Atf6, Atf6b, Atf7, Atf7ip, Atf7ip2, Atg10, Atg101, Atg12, Atg13, Atg16l1, Atg16l2, Atg2a, Atg2b, Atg3, Atg4b, Atg4c, Atg4d, Atg5, Atg7, Atg9a,
Atg9b, Atic, Atl1, Atl2, Atl3, Atm, Atn1, Atosa, Atosb, Atox1, Atp10a, Atp10d, Atp11b, Atp11c, Atp12a, Atp13a1, Atp13a2, Atp13a3, Atp1a1, Atp1b1, Atp1b2, Atp1b3, Atp2a2, Atp2a3, Atp2b1,
Atp2b4, Atp2c1, Atp2c2, Atp5f1a, Atp5f1b, Atp5f1c, Atp5f1d, Atp5f1e, Atp5if1, Atp5mc1, Atp5mc2, Atp5mc3, Atp5me, Atp5mf, Atp5mj, Atp5mk, Atp5pb, Atp5pd, Atp5pf, Atp5po, Atp6ap1, Atp6ap2, Atp6v0a1, Atp6v0a2, Atp6v0b,
Atp6v0c, Atp6v0d1, Atp6v0e, Atp6v1a, Atp6v1b2, Atp6v1c1, Atp6v1d, Atp6v1g2, Atp6v1h, Atp7a, Atp7b, Atp8a1, Atp8b1, Atp8b2, Atp8b3, Atp9a, Atp9b, Atpaf1, Atpaf2, Atpsckmt, Atr, Atraid, Atrip, Atrn, Atrnl1,
Atrx, Atxn1, Atxn10, Atxn2, Atxn2l, Atxn3, Atxn7, Atxn7l1, Atxn7l2, Atxn7l3, Atxn7l3b, AU040320, Auh, Aunip, Aup1, Aurka, Aurkaip1, Aurkb, Auts2, Avl9, Avp, Avpi1, AW554918, Axdnd1, Axin1,
Axin2, AY074887, Azi2, Azin1, Azin2, B3galnt2, B3galt1, B3galt4, B3galt5, B3galt6, B3gat1, B3gat3, B3gnt2, B3gnt9, B4galnt1, B4galnt2, B4galnt3, B4galnt4, B4galt1, B4galt3, B4galt5, B4galt6, B4galt7, B4gat1, B630019K06Rik,
B9d1, B9d2, Babam1, Babam2, Bacc1, Bace1, Bace2, Bach1, Bach2, Bad, Bag1, Bag3, Bag4, Bag5, Bag6, Bahcc1, Bahd1, Baiap2, Baiap2l1, Baiap2l2, Baiap3, Bak1, Bambi, Banf1, Bank1,
Banp, Bap1, Barhl1, Barhl2, Barx2, Basp1, Batf2, Batf3, Bax, Baz1b, Baz2b, Bbc3, Bbip1, Bbof1, Bbs1, Bbs10, Bbs12, Bbs4, Bbs5, Bbs7, Bbs9, Bbx, BC034090, BC049762, Bcam,
Bcan, Bcap29, Bcap31, Bcar3, Bcas1, Bcas2, Bcas3, Bcat1, Bcat2, Bccip, Bcdin3d, Bche, Bckdha, Bckdhb, Bckdk, Bcl10, Bcl11a, Bcl2, Bcl2l1, Bcl2l11, Bcl2l12, Bcl2l13, Bcl2l2, Bcl3, Bcl6,
Bcl7a, Bcl7b, Bcl7c, Bcl9, Bcl9l, Bclaf1, Bclaf3, Bcor, Bcorl1, Bcr, Bcs1l, Bdh1, Bdnf, Bdp1, Becn1, Bend3, Bend5, Bend7, Best1, Bet1l, Bfar, Bhlhe40, Bhlhe41, Bhmt, Bhmt2,
Bicd1, Bicdl1, Bicdl2, Bid, Bik, Bin1, Bin2, Birc2, Birc3, Birc5, Birc6, Bivm, Blcap, Blm, Blmh, Bloc1s1, Bloc1s2, Bloc1s3, Bloc1s4, Bloc1s5, Bloc1s6, Bltp1, Bltp3a, Bltp3b, Blvra,
Blvrb, Blzf1, Bmal1, Bmf, Bmi1, Bmp1, Bmp2k, Bmp6, Bmp8a, Bmp8b, Bmper, Bmpr1a, Bmpr1b, Bmpr2, Bms1, Bnc2, Bnip2, Bnip3, Bod1, Bod1l, Bok, Bola1, Bola2, Bola3, Boll,
Bop1, Bora, Borcs6, Borcs7, Borcs8, Bphl, Bpi, Bpnt1, Bpnt2, Bptf, Braf, Brap, Brat1, Brca2, Brcc3, Brd1, Brd10, Brd2, Brd3, Brd4, Brd7, Brd9, Brdt, Brf1, Brf2,
Bri3, Bri3bp, Brip1, Brix1, Brk1, Brme1, Brms1, Brms1l, Brox, Brpf1, Brpf3, Brsk2, Brwd1, Bscl2, Bsdc1, Bsg, Bsn, Bspry, Bst2, Btaf1, Btbd1, Btbd10, Btbd18, Btbd19, Btbd2,
Btbd3, Btbd6, Btbd7, Btbd8, Btbd9, Btc, Btf3, Btg1, Btg2, Btg3, Btrc, Bub1, Bub3, Bud13, Bud23, Bud31, Bysl, Bzw1, C1d, C1galt1, C1qbp, C1ql2, C1ql4, C2, C2cd2,
C2cd3, C2cd5, C4b, C730034F03Rik, C8g, Ca11, Ca12, Ca13, Ca2, Ca4, Ca7, Ca8, Caap1, Cab39, Cab39l, Cabin1, Cables2, Cabp1, Cabyr, Cacfd1, Cachd1, Cacna1a, Cacna1b, Cacna1g, Cacna1h,
Cacna2d1, Cacna2d2, Cacna2d3, Cacnb1, Cacnb2, Cacnb3, Cacng2, Cacng3, Cacul1, Cacybp, Cad, Cadm1, Cadm2, Cadm3, Cadps2, Cage1, Cald1, Calhm2, Calm1, Calm2, Calm3, Calr, Calu, Camk1, Camk1d,
Camk2b, Camk2d, Camk2n1, Camk2n2, Camkk1, Camkk2, Camkmt, Camkv, Caml, Camsap2, Camta1, Camta2, Cand1, Cant1, Canx, Cap1, Capn1, Capn10, Capn15, Capn5, Capn7, Capns1, Caprin1, Caprin2, Capza1,
Capza2, Capzb, Card10, Card19, Carf, Carhsp1, Carinh, Carm1, Carmil1, Carmil3, Carnmt1, Cars1, Cars2, Cartpt, Casc3, Casd1, Cask, Caskin1, Caskin2, Casp2, Casp3, Casp6, Casp7, Casp8ap2, Casp9,
Cast, Castor1, Castor2, Casz1, Cat, Catsper2, Catsperz, Cav1, Cav2, Cavin3, Cbarp, Cbfa2t2, Cbfa2t3, Cbfb, Cblb, Cblc, Cbll1, Cbln1, Cbln3, Cbr1, Cbr3, Cbs, Cbx1, Cbx2, Cbx4,
Cbx5, Cbx6, Cbx7, Cbx8, Cby1, Cc2d1a, Cc2d1b, Ccar1, Ccbe1, Ccdc102a, Ccdc106, Ccdc107, Ccdc112, Ccdc116, Ccdc117, Ccdc12, Ccdc120, Ccdc122, Ccdc124, Ccdc127, Ccdc134, Ccdc136, Ccdc137, Ccdc138, Ccdc14,
Ccdc146, Ccdc148, Ccdc15, Ccdc150, Ccdc157, Ccdc158, Ccdc159, Ccdc162, Ccdc167, Ccdc17, Ccdc171, Ccdc172, Ccdc18, Ccdc181, Ccdc184, Ccdc186, Ccdc22, Ccdc24, Ccdc28a, Ccdc3, Ccdc34, Ccdc38, Ccdc40, Ccdc43, Ccdc47,
Ccdc50, Ccdc51, Ccdc57, Ccdc59, Ccdc6, Ccdc61, Ccdc62, Ccdc63, Ccdc66, Ccdc68, Ccdc69, Ccdc71, Ccdc71l, Ccdc73, Ccdc74a, Ccdc77, Ccdc85b, Ccdc85c, Ccdc86, Ccdc87, Ccdc88a, Ccdc88c, Ccdc9, Ccdc91, Ccdc92,
Ccdc92b, Ccdc9b, Ccer2, Cchcr1, Ccl25, Ccm2, Ccn1, Ccn2, Ccna2, Ccnb1, Ccnb2, Ccnc, Ccnd1, Ccnd2, Ccnd3, Ccndbp1, Ccne1, Ccne2, Ccnf, Ccng2, Ccnh, Ccni, Ccnj, Ccnjl, Ccnk,
Ccnl1, Ccnl2, Ccno, Ccnq, Ccnt1, Ccny, Ccnyl1, Ccpg1, Ccs, Ccser2, Cct2, Cct3, Cct4, Cct5, Cct6b, Cct7, Cct8, Ccz1, Cd164, Cd164l2, Cd24a, Cd276, Cd2ap, Cd300a, Cd320,
Cd47, Cd55, Cd81, Cd82, Cd99l2, Cda, Cdadc1, Cdan1, Cdc14a, Cdc14b, Cdc16, Cdc20, Cdc23, Cdc25a, Cdc25b, Cdc27, Cdc34, Cdc37, Cdc37l1, Cdc40, Cdc42, Cdc42bpa, Cdc42bpb, Cdc42bpg, Cdc42ep1,
Cdc42ep2, Cdc42ep3, Cdc42ep4, Cdc42se1, Cdc42se2, Cdc50a, Cdc5l, Cdc7, Cdc73, Cdca2, Cdca4, Cdca5, Cdca7, Cdca7l, Cdca8, Cdh1, Cdh15, Cdh2, Cdh24, Cdh4, Cdhr4, Cdhr5, Cdin1, Cdip1, Cdipt,
Cdiptos, Cdk1, Cdk11b, Cdk12, Cdk13, Cdk16, Cdk17, Cdk19, Cdk2, Cdk2ap1, Cdk2ap2, Cdk4, Cdk5, Cdk5rap1, Cdk5rap2, Cdk5rap3, Cdk6, Cdk7, Cdk8, Cdk9, Cdkal1, Cdkl1, Cdkl2, Cdkl3, Cdkl5,
Cdkn1a, Cdkn1b, Cdkn2a, Cdkn2aip, Cdkn2b, Cdkn2c, Cdkn2d, Cdnf, Cdon, Cdpf1, Cdr2, Cds2, Cdt1, Cdv3, Cdyl, Cdyl2, Cebpa, Cebpd, Cebpg, Cebpz, Cebpzos, Cecr2, Celf2, Celf3, Celf4,
Celf5, Celf6, Celsr2, Cemip, Cemip2, Cenatac, Cenpa, Cenpe, Cenpf, Cenph, Cenpi, Cenpk, Cenpm, Cenpn, Cenpp, Cenps, Cenpt, Cenpu, Cenpv, Cenpw, Cenpx, Cep104, Cep112, Cep120, Cep126,
Cep128, Cep131, Cep135, Cep152, Cep162, Cep170, Cep170b, Cep19, Cep192, Cep250, Cep290, Cep350, Cep41, Cep44, Cep55, Cep57, Cep57l1, Cep63, Cep68, Cep70, Cep72, Cep76, Cep83, Cep85, Cep85l,
Cep89, Cep95, Cept1, Cercam, Cerk, Cerkl, Cers2, Cers5, Cers6, Cetn4, Cfap119, Cfap126, Cfap184, Cfap20, Cfap206, Cfap20dc, Cfap210, Cfap298, Cfap36, Cfap410, Cfap52, Cfap53, Cfap54, Cfap57, Cfap61,
Cfap69, Cfap74, Cfap77, Cfap97, Cfap97d1, Cfdp1, Cfl1, Cfl2, Cflar, Cgas, Cggbp1, Cgn, Cgnl1, Cgref1, Cgrrf1, Chac1, Chac2, Chad, Chadl, Chaf1a, Chaf1b, Champ1, Chchd1, Chchd2, Chchd2l2,
Chchd3, Chchd5, Chchd6, Chchd7, Chd1, Chd1l, Chd2, Chd3, Chd4, Chd6, Chd7, Chd8, Chd9, Chdh, Chek1, Chek2, Cherp, Chfr, Chic2, Chid1, Chka, Chkb, Chmp1a, Chmp1b2, Chmp2a,
Chmp2b, Chmp3, Chmp4c, Chmp5, Chmp6, Chmp7, Chn1, Chn2, Chordc1, Chp1, Chpf, Chpf2, Chpt1, Chrac1, Chrd, Chrm3, Chrna1, Chrna3, Chrna4, Chrnb2, Chrnb4, Chst10, Chst11, Chst12, Chst13,
Chst14, Chst15, Chst2, Chst3, Chst8, Chsy1, Chsy3, Chtf18, Chtf8, Chtop, Chuk, Ciao1, Ciao2b, Ciao3, Ciapin1, Ciart, Cib1, Cibar1, Cic, Cilk1, Cilp2, Cimap1b, Cimap2, Cimip5, Cinp,
Cip2a, Cipc, Cirbp, Cirsr, Cisd1, Cisd2, Cisd3, Cish, Cited1, Cited2, Ciz1, CK137956, Ckap4, Ckap5, Ckb, Cks1b, Cks2, Clasp1, Clasrp, Clba1, Clcc1, Clcf1, Clcn2, Clcn3, Clcn4,
Clcn5, Clcn6, Clcn7, Cldn1, Cldn11, Cldn12, Cldn15, Cldn34c1, Cldn7, Cldnd1, Clec16a, Clec4g, Clhc1, Clic4, Clint1, Clip1, Clip2, Clk2, Clk4, Cln8, Clock, Clp1, Clpb, Clpp, Clptm1l,
Clpx, Clspn, Clstn3, Clta, Cltb, Cltc, Clu, Cluh, Clybl, Cmas, Cmc2, Cmc4, Cmip, Cmpk1, Cmpk2, Cmss1, Cmtm1, Cmtm6, Cmtm7, Cmtm8, Cmtr1, Cmtr2, CN725425, Cnbd2, Cnbp,
Cndp2, Cnep1r1, Cnih4, Cnksr1, Cnksr3, Cnn2, Cnn3, Cnnm1, Cnnm2, Cnnm3, Cnnm4, Cnot1, Cnot10, Cnot11, Cnot12, Cnot2, Cnot3, Cnot4, Cnot6, Cnot6l, Cnot7, Cnot8, Cnot9, Cnp, Cnppd1,
Cnpy1, Cnpy2, Cnpy3, Cnpy4, Cnr1, Cnst, Cntd1, Cntfr, Cntln, Cntn2, Cntnap1, Cntnap2, Cntrl, Cntrob, Coa3, Coa4, Coa5, Coa6, Coa7, Coa8, Coasy, Cobl, Cobll1, Coch, Cog2,
Cog3, Cog4, Cog5, Cog6, Cog7, Cog8, Coil, Col11a2, Col12a1, Col13a1, Col16a1, Col17a1, Col18a1, Col26a1, Col27a1, Col4a1, Col4a2, Col4a3, Col4a4, Col6a2, Col6a5, Col8a2, Col9a2, Commd1, Commd10,
Commd1b, Commd2, Commd3, Commd7, Commd8, Comt, Comtd1, Cop1, Copa, Copb1, Copb2, Cope, Copg1, Copg2, Cops3, Cops4, Cops5, Cops6, Cops7a, Cops7b, Cops8, Cops9, Copz1, Copz2, Coq10b,
Coq2, Coq3, Coq4, Coq5, Coq6, Coq7, Coq8a, Coq8b, Coq9, Coro1a, Coro1b, Coro1c, Coro2a, Coro6, Coro7, Cotl1, Cox10, Cox11, Cox15, Cox16, Cox17, Cox18, Cox19, Cox20, Cox4i1,
Cox5a, Cox5b, Cox5b-ps, Cox6a1, Cox6c, Cox7a2, Cox7a2l, Cox7c, Cox8c, Coxfa4, Coxfa4l3, Cpap, Cpe, Cpeb1, Cpeb2, Cpeb3, Cpeb4, Cped1, Cplane1, Cpm, Cpne1, Cpne2, Cpne3, Cpne5, Cpne7,
Cpne8, Cpne9, Cpped1, Cpq, Cpsf1, Cpsf2, Cpsf3, Cpsf4, Cpsf6, Cpsf7, Cpt2, Cptp, Cr2, Cracd, Cracr2a, Cracr2b, Cramp1, Crat, Crb2, Crb3, Crbn, Crcp, Creb1, Creb3, Creb3l1,
Creb3l3, Crebl2, Crebrf, Crebzf, Creg1, Creld1, Creld2, Crem, Crhr2, Crim1, Crip1, Crip2, Cript, Cripto, Crispld2, Crk, Crkl, Crlf1, Crlf2, Crlf3, Crls1, Crnkl1, Crocc, Crocc2, Crot,
Crtc1, Crtc2, Cry1, Cry2, Cryba2, Crybg1, Crybg2, Crygn, Cryl1, Cryz, Cryzl1, Cryzl2, Cs, Csde1, Cse1l, Csf1, Csf2ra, Csf3r, Csgalnact1, Csgalnact2, Csk, Csmd1, Csmd2, Csnk1a1, Csnk1d,
Csnk1e, Csnk1g1, Csnk1g2, Csnk1g3, Csnk2a1, Csnk2a2, Csnk2b, Cspg4, Cspg5, Cspp1, Csrnp2, Csrp1, Csrp2, Cst3, Cstad, Cstb, Cstf2, Cstf3, Ctbp1, Ctbp2, Ctbs, Ctcf, Ctdnep1, Ctdp1, Ctdsp1,
Ctdsp2, Ctdspl, Ctdspl2, Cth, Cthrc1, Ctnna1, Ctnna2, Ctnna3, Ctnnal1, Ctnnb1, Ctnnbl1, Ctnnd2, Ctns, Ctps2, Ctr9, Ctsa, Ctsb, Ctsc, Ctsd, Ctsh, Ctsl, Ctso, Cttn, Cttnbp2, Cttnbp2nl,
Ctu2, Ctxn1, Cuedc1, Cuedc2, Cul1, Cul2, Cul3, Cul4a, Cul4b, Cul5, Cul7, Cul9, Cuta, Cutal, Cutc, Cux1, Cwc15, Cwc22, Cwc27, Cx3cl1, Cxadr, Cxcl12, Cxcl16, Cxcl3, Cxxc1,
Cxxc4, Cxxc5, Cyb561, Cyb561a3, Cyb561d1, Cyb561d2, Cyb5a, Cyb5b, Cyb5d1, Cyb5d2, Cyb5r1, Cyb5r4, Cyb5rl, Cyba, Cyc1, Cycs, Cyct, Cyfip1, Cygb, Cyhr1, Cyld, Cyp1a1, Cyp1a2, Cyp1b1, Cyp20a1,
Cyp24a1, Cyp26a1, Cyp26c1, Cyp2a12, Cyp2r1, Cyp2u1, Cyp2w1, Cyp39a1, Cyp46a1, Cyp4v3, Cyp4x1, Cyp51, Cyren, Cyria, Cyrib, Cys1, Cysrt1, Cystm1, Cyth1, Cyth2, Cyth3, Czib, D130043K22Rik, D16Ertd472e, D17H6S53E,
D2hgdh, D330020A13Rik, D3Ertd751e, D430041D05Rik, D5Ertd579e, D630036H23Rik, D630045J12Rik, D930020B18Rik, D930048N14Rik, Daam1, Daam2, Dab1, Dab2ip, Dach2, Dact2, Dact3, Dag1, Dagla, Daglb, Dalrd3, Dand5, Dap, Dap3, Dapk1, Dapk2,
Dapk3, Dars1, Daxx, Dazap1, Dazap2, Dazl, Dbf4, Dbi, Dbil5, Dbn1, Dbndd2, Dbnl, Dbp, Dbr1, Dbt, Dcaf1, Dcaf10, Dcaf11, Dcaf12, Dcaf13, Dcaf15, Dcaf17, Dcaf5, Dcaf6, Dcaf7,
Dcaf8, Dcakd, Dcbld1, Dcbld2, Dcdc2a, Dcdc2c, Dck, Dclk2, Dclk3, Dclre1a, Dclre1b, Dcp1a, Dcp1b, Dcp2, Dcph1, Dcps, Dctd, Dctn1, Dctn2, Dctn3, Dctn4, Dctn6, Dctpp1, Dcun1d1, Dcun1d2,
Dcun1d3, Dcun1d4, Dcun1d5, Dcxr, Dda1, Ddah1, Ddah2, Ddb1, Ddhd1, Ddhd2, Ddias, Ddit3, Ddit4, Ddit4l, Ddn, Ddost, Ddr1, Ddrgk1, Ddt, Ddx1, Ddx10, Ddx11, Ddx17, Ddx18, Ddx19a,
Ddx19b, Ddx20, Ddx21, Ddx23, Ddx24, Ddx27, Ddx31, Ddx39a, Ddx39b, Ddx3x, Ddx42, Ddx43, Ddx46, Ddx47, Ddx49, Ddx50, Ddx51, Ddx54, Ddx55, Ddx56, Ddx59, Ddx6, Deaf1, Decr1, Decr2,
Dedd, Dedd2, Def8, Degs1, Degs2, Dek, Dele1, Dennd10, Dennd11, Dennd1a, Dennd1b, Dennd2a, Dennd2c, Dennd2d, Dennd3, Dennd4a, Dennd4b, Dennd4c, Dennd5a, Dennd5b, Dennd6a, Dennd6b, Denr, Depdc1b, Depdc5,
Depdc7, Deptor, Dera, Derl1, Derl2, Derl3, Derpc, Des, Desi1, Desi2, Det1, Deup1, Dexi, Dffb, Dgat1, Dgat2, Dgcr2, Dgcr6, Dgcr8, Dgka, Dgkd, Dgke, Dgkg, Dgkh, Dgki,
Dgkq, Dgkz, Dguok, Dhcr24, Dhcr7, Dhdds, Dhdh, Dhodh, Dhps, Dhrs1, Dhrs11, Dhrs13, Dhrs4, Dhrs7, Dhx15, Dhx16, Dhx29, Dhx30, Dhx32, Dhx33, Dhx34, Dhx35, Dhx36, Dhx37, Dhx38,
Dhx40, Dhx8, Dhx9, Diablo, Diaph1, Diaph2, Diaph3, Dicer1, Dido1, Dimt1, Dio3, Dip2a, Dip2b, Dip2c, Dipk1a, Dipk1b, Dipk2a, Dis3, Dis3l, Dis3l2, Disc1, Disp1, Disp2, Disp3, Dixdc1,
Dkc1, Dlc1, Dleu7, Dlg1, Dlg3, Dlg4, Dlg5, Dlgap1, Dlgap2, Dlgap3, Dlgap4, Dlgap5, Dlk1, Dll1, Dll3, Dlst, Dlx1, Dlx3, Dlx4, Dmac2, Dmac2l, Dmd, Dmgdh, Dmpk, Dmrt2,
Dmrta1, Dmrtc2, Dmtf1, Dmtn, Dmwd, Dmxl1, Dmxl2, Dna2, Dnaaf1, Dnaaf10, Dnaaf19, Dnaaf4, Dnaaf5, Dnah17, Dnai1, Dnai2, Dnai4, Dnai7, Dnaja1, Dnaja2, Dnaja3, Dnaja4, Dnajb1, Dnajb11, Dnajb12,
Dnajb14, Dnajb2, Dnajb4, Dnajb5, Dnajb6, Dnajb9, Dnajc1, Dnajc10, Dnajc11, Dnajc12, Dnajc13, Dnajc14, Dnajc15, Dnajc17, Dnajc19, Dnajc2, Dnajc22, Dnajc24, Dnajc27, Dnajc3, Dnajc30, Dnajc4, Dnajc5, Dnajc7, Dnajc8,
Dnajc9, Dnal1, Dnali1, Dnase2a, Dnhd1, Dnlz, Dnm1, Dnm1l, Dnm2, Dnm3, Dnmt1, Dnmt3a, Dnmt3b, Dnpep, Dnph1, Dnttip1, Dnttip2, Doc2a, Doc2g, Dock1, Dock11, Dock2, Dock4, Dock5, Dock6,
Dock7, Dock9, Dohh, Dok2, Dok4, Dolk, Dolpp1, Donson, Dop1a, Dop1b, Dot1l, Dpcd, Dpf1, Dpf2, Dph1, Dph3, Dph5, Dph7, Dpm1, Dpp4, Dpp8, Dpp9, Dpy19l1, Dpy19l3, Dpy19l4,
Dpy30, Dpyd, Dpysl2, Dpysl5, Dram1, Dram2, Drap1, Draxin, Drc10, Drc3, Drc5, Drc8, Drd2, Drg1, Drgx, Drosha, Dsc2, Dscc1, Dsel, Dsg2, Dsn1, Dst, Dstn, Dstyk, Dtd1,
Dtd2, Dtl, Dtnb, Dtwd1, Dtwd2, Dtx1, Dtx2, Dtx3, Dtymk, Duoxa1, Dus1l, Dus2, Dus4l, Dusp1, Dusp10, Dusp11, Dusp12, Dusp14, Dusp16, Dusp2, Dusp22, Dusp23, Dusp26, Dusp28, Dusp3,
Dusp4, Dusp5, Dusp6, Dusp7, Dusp9, Dut, Dvl1, Dvl2, Dvl3, Dxo, Dym, Dync1h1, Dync1i1, Dync1i2, Dync1li1, Dync1li2, Dync2h1, Dync2i1, Dynll1, Dynll2, Dynlrb1, Dynlt1, Dyrk1a, Dyrk1b, Dyrk2,
Dyrk3, Dzank1, Dzip1, Dzip1l, Dzip3, E030030I06Rik, E130114P18Rik, E2f1, E2f3, E2f5, E2f6, E2f7, E2f8, E4f1, Eaf1, Eaf2, Eapp, Ears2, Ebag9, Ebf2, Ebf3, Ebf4, Ebna1bp2, Ecd, Ece1,
Ece2, Ecel1, Echdc1, Echdc2, Echdc3, Echs1, Eci1, Eci2, Ecm1, Ecpas, Ect2, Edar, Edc3, Edc4, Edem1, Edem3, Edf1, Edn3, Edrf1, Eea1, Eed, Eef1a1, Eef1akmt1, Eef1akmt2, Eef1akmt3,
Eef1akmt4, Eef1b2, Eef1d, Eef1e1, Eef1g, Eef2, Eef2k, Eef2kmt, Eefsec, Eeig1, Eeig2, Efcab11, Efcab14, Efcab6, Efcab9, Efemp2, Efhc1, Efhd1, Efhd2, Efl1, Efna1, Efna3, Efna4, Efna5, Efnb1,
Efnb2, Efr3a, Efr3b, Efs, Eftud2, Egfem1, Egflam, Egfr, Egln1, Egln2, Egln3, Egr1, Egr2, Ehbp1, Ehbp1l1, Ehd1, Ehd2, Ehd3, Ehd4, Ehhadh, Ehmt1, Ehmt2, Ei24, Eid1, Eid2b,
Eif1, Eif1a, Eif1ad, Eif1b, Eif2a, Eif2ak1, Eif2ak2, Eif2ak3, Eif2ak4, Eif2b1, Eif2b2, Eif2b3, Eif2b4, Eif2b5, Eif2d, Eif2s1, Eif2s2, Eif3a, Eif3b, Eif3d, Eif3e, Eif3f, Eif3g, Eif3h, Eif3i,
Eif3j1, Eif3k, Eif3l, Eif3m, Eif4a1, Eif4a2, Eif4a3, Eif4a3l1, Eif4b, Eif4e, Eif4e2, Eif4e3, Eif4ebp1, Eif4ebp2, Eif4enif1, Eif4g1, Eif4g2, Eif4g3, Eif4h, Eif5, Eif5a, Eif5a2, Eif5b, Eif6, Elac1,
Elac2, Elapor2, Elavl1, Elavl2, Elf1, Elf2, Elfn1, Elk1, Elk4, Ell, Ell2, Elmo1, Elmo2, Elmod2, Elmod3, Eln, Eloa, Elob, Eloc, Elof1, Elovl1, Elovl2, Elovl3, Elovl4, Elovl5,
Elp1, Elp2, Elp4, Elp5, Elp6, Emc1, Emc10, Emc3, Emc4, Emc6, Emc7, Emc8, Emc9, Emd, Eme2, Emg1, Emilin2, Eml3, Eml4, Eml6, Emx1, Emx2, En1, En2, Enah,
Enc1, Endog, Endov, Eng, Engase, Enho, Enkd1, Enkur, Eno1, Eno2, Enoph1, Enox2, Enpp1, Enpp4, Enpp5, Enpp6, Entpd1, Entpd2, Entpd6, Entpd7, Entr1, Entrep1, Entrep3, Eny2, Eogt,
Ep300, Ep400, Epas1, Epb41, Epb41l1, Epb41l2, Epb41l4b, Epb41l5, Epc1, Epc2, Epg5, Epha1, Epha2, Epha7, Ephb2, Ephb3, Ephb4, Ephb6, Ephx1, Ephx2, Ephx4, Epm2a, Epm2aip1, Epn1, Epn2,
Epn3, Epo, Epop, Eprs1, Eps15, Eps15l1, Eps8, Eps8l2, Eral1, Erap1, Erbb3, Erbb4, Erbin, Erc1, Erc2, Ercc2, Ercc3, Ercc4, Ercc5, Ercc6, Ercc6l, Ercc8, Erfe, Erg28, Ergic1,
Ergic2, Ergic3, Erh, Eri1, Eri2, Eri3, Erich1, Erich2, Erlec1, Erlin1, Erlin2, Ermp1, Ern1, Ero1a, Ero1b, Erp29, Erp44, Errfi1, Esam, Esco1, Esco2, Esd, Esf1, Espl1, Espn,
Esr1, Esrp1, Esrp2, Esrra, Esrrb, Esrrg, Ess2, Esyt1, Esyt2, Etaa1, Etf1, Etfa, Etfb, Etfbkmt, Etfdh, Etfrf1, Ethe1, Etl4, Etnk1, Ets1, Ets2, Etv3, Etv4, Etv5, Etv6,
Eva1a, Eva1b, Eva1c, Evc, Evc2, Evi5, Evi5l, Evpl, Ewsr1, Exd1, Exd2, Exo1, Exo5, Exoc1, Exoc2, Exoc3, Exoc5, Exoc6, Exoc6b, Exoc7, Exoc8, Exog, Exosc1, Exosc10, Exosc2,
Exosc3, Exosc4, Exosc5, Exosc7, Exosc8, Exosc9, Ext1, Ext2, Extl2, Extl3, Eya1, Eya3, Ezh1, Ezh2, F10, F11r, F2r, F2rl1, F3, F8, F8a, Fa2h, Faah, Faap100, Faap20,
Faap24, Fabp3, Fabp5, Fads2, Fads3, Fads6, Faf1, Faf2, Fah, Fahd1, Fahd2a, Faim, Fam107a, Fam107b, Fam110a, Fam110b, Fam110c, Fam114a1, Fam114a2, Fam117b, Fam120a, Fam120c, Fam124a, Fam131a, Fam133b,
Fam135a, Fam135b, Fam13b, Fam149b, Fam151b, Fam161a, Fam161b, Fam162a, Fam168a, Fam169a, Fam169b, Fam171a2, Fam171b, Fam174a, Fam174c, Fam178b, Fam181a, Fam187b, Fam193a, Fam193b, Fam204a, Fam20a, Fam20b, Fam20c, Fam216a,
Fam217b, Fam219a, Fam219b, Fam220a, Fam221a, Fam221b, Fam222a, Fam222b, Fam227a, Fam227b, Fam228a, Fam229a, Fam229b, Fam234b, Fam241a, Fam241b, Fam32a, Fam3a, Fam3c, Fam43a, Fam47e, Fam50a, Fam53a, Fam53b, Fam53c,
Fam72a, Fam76a, Fam76b, Fam78b, Fam81a, Fam89b, Fam8a1, Fam90a1b, Fam91a1, Fam98a, Fam98c, Fan1, Fanca, Fancb, Fancc, Fancd2, Fance, Fancf, Fanci, Fancm, Fank1, Far1, Farp1, Farp2, Fars2,
Farsa, Farsb, Fas, Fasn, Fastk, Fastkd1, Fastkd3, Fastkd5, Fat1, Fat4, Fau, Fbf1, Fbh1, Fbl, Fblim1, Fbln7, Fbn1, Fbrs, Fbrsl1, Fbxl12, Fbxl13, Fbxl14, Fbxl15, Fbxl16, Fbxl17,
Fbxl18, Fbxl19, Fbxl20, Fbxl21, Fbxl3, Fbxl4, Fbxl5, Fbxl6, Fbxl7, Fbxl8, Fbxl9, Fbxo10, Fbxo11, Fbxo17, Fbxo2, Fbxo21, Fbxo22, Fbxo24, Fbxo25, Fbxo27, Fbxo3, Fbxo30, Fbxo31, Fbxo32, Fbxo33,
Fbxo34, Fbxo36, Fbxo38, Fbxo42, Fbxo43, Fbxo44, Fbxo45, Fbxo46, Fbxo48, Fbxo5, Fbxo6, Fbxo7, Fbxo8, Fbxo9, Fbxw11, Fbxw17, Fbxw2, Fbxw4, Fbxw5, Fbxw7, Fbxw8, Fbxw9, Fcf1, Fcho2, Fchsd1,
Fchsd2, Fcmr, Fcsk, Fdft1, Fdx1, Fdx2, Fdxacb1, Fdxr, Fem1a, Fem1b, Fem1c, Fer, Fermt2, Ferry3, Fes, Fev, Ffar4, Fgd1, Fgd4, Fgd6, Fgf1, Fgf11, Fgf12, Fgf13, Fgf15,
Fgf18, Fgf2, Fgf20, Fgf22, Fgf5, Fgf8, Fgf9, Fgfr1, Fgfr1op2, Fgfr2, Fgfr3, Fgfrl1, Fgl2, Fgr, Fh1, Fhad1, Fhdc1, Fhip1b, Fhip2a, Fhit, Fhl2, Fhl3, Fhl4, Fhod1, Fhod3,
Fibcd1, Fibp, Ficd, Fig4, Figla, Fign, Fignl1, Filip1l, Fip1l1, Fis1, Fitm2, Fiz1, Fkbp10, Fkbp11, Fkbp15, Fkbp1a, Fkbp1b, Fkbp2, Fkbp3, Fkbp4, Fkbp5, Fkbp6, Fkbp8, Flcn, Flii,
Flna, Flnc, Flot1, Flot2, Flt1, Flt3l, Flvcr1, Flvcr2, Flywch1, Flywch2, Fmc1, Fmn1, Fmnl1, Fmnl3, Fmr1, Fn1, Fn3k, Fnbp1, Fnbp1l, Fnbp4, Fndc1, Fndc10, Fndc11, Fndc3a, Fndc3b,
Fndc4, Fndc5, Fnip1, Fnip2, Focad, Fos, Fosb, Fosl1, Fosl2, Foxa1, Foxa2, Foxa3, Foxb2, Foxd1, Foxd2, Foxf1, Foxi1, Foxi3, Foxj2, Foxj3, Foxk2, Foxl3, Foxm1, Foxn2, Foxn3,
Foxn4, Foxo1, Foxo3, Foxo6, Foxp1, Foxp2, Foxp4, Foxq1, Foxred1, Foxred2, Fpgs, Fpgt, Fra10ac1, Fras1, Frat1, Frat2, Frg2f1, Frmd4b, Frmd5, Frmd6, Frmd8, Frs2, Frs3, Fry, Fryl,
Frzb, Fscn1, Fst, Fstl1, Fstl3, Fstl4, Fstl5, Fth1, Ftl1, Fto, Ftsj3, Fubp1, Fubp3, Fuca1, Fuca2, Fundc1, Fundc2, Fuom, Furin, Fus, Fut4, Fut7, Fut8, Fuz, Fv1,
Fxn, Fxr1, Fxr2, Fxyd1, Fxyd7, Fyb2, Fyco1, Fyn, Fyttd1, Fzd1, Fzd3, Fzd4, Fzd5, Fzd7, Fzd8, Fzr1, G2e3, G3bp1, G3bp2, G6pc3, Gaa, Gab2, Gabarapl1, Gabarapl2, Gabbr1,
Gabbr2, Gabpa, Gabpb1, Gabrd, Gad1, Gad2, Gadd45a, Gadd45g, Gadl1, Gak, Gal, Gale, Galk2, Galns, Galnt1, Galnt10, Galnt11, Galnt17, Galnt18, Galnt2, Galnt4, Galnt6, Galnt7, Galr2, Galr3,
Galt, Gamt, Gan, Ganab, Gapdh, Gapvd1, Gar1, Garem1, Garin5a, Garnl3, Garre1, Gars1, Gart, Gas1, Gas2, Gas2l1, Gas2l3, Gas6, Gas7, Gata2, Gata3, Gata3os, Gata4, Gata5, Gata6,
Gatad2a, Gatad2b, Gatb, Gatc, Gatd1, Gatm, Gba2, Gbe1, Gbf1, Gbx2, Gca, Gcat, Gcc1, Gcc2, Gcdh, Gcfc2, Gcgr, Gch1, Gck, Gclc, Gclm, Gcn1, Gcnt1, Gda, Gdap1l1,
Gdap2, Gde1, Gdf7, Gdf9, Gdi1, Gdi2, Gdnf, Gdpd1, Gdpd5, Gdpgp1, Gem, Gemin2, Gemin4, Gemin5, Gemin7, Gemin8, Gen1, Get1, Get4, Gfer, Gfm1, Gfm2, Gfod1, Gfod2, Gfpt1,
Gfpt2, Gfra1, Gfra2, Gga2, Gga3, Ggact, Ggct, Ggcx, Ggh, Ggn, Ggnbp1, Ggnbp2, Ggps1, Ggt7, Ghitm, Ghr, Gid4, Gid8, Gigyf2, Gin1, Ginm1, Gins1, Gins2, Gins3, Gins4,
Gipc1, Gipc2, Git1, Git2, Gja4, Gjb1, Gjb2, Gjb6, Gjd2, Gk, Gk5, Gkap1, Glb1l, Glb1l2, Glcci1, Glce, Gldc, Gldn, Gle1, Glg1, Gli2, Glipr2, Glis2, Glis3, Glmn,
Glod4, Glp1r, Glra1, Glrx2, Glrx3, Glrx5, Gls, Gls2, Glt1d1, Glt28d2, Glt8d1, Glud1, Glul, Glyr1, Gm10190, Gm10300, Gm10308, Gm10382, Gm10447, Gm10549, Gm10643, Gm10644, Gm10699, Gm10715, Gm10717,
Gm10719, Gm10722, Gm10775, Gm10840, Gm10941, Gm10961, Gm11168, Gm11175, Gm11992, Gm12258, Gm12830, Gm13889, Gm15217, Gm16181, Gm20390, Gm20422, Gm20431, Gm20458, Gm20517, Gm20518, Gm20521, Gm20537, Gm20662, Gm20695, Gm20696

Transcription factor: Smyd3 (SET and MYND domain containing 3)
